# mannosyltransferase activity (GO:0000030)

Organism: Caenorhabditis elegans
Source: WormEnrichr library GO Molecular Function 2018
Set type: genes annotated to a Gene Ontology molecular function

Genes (12):
algn-1, algn-12, algn-2, algn-9, bre-3, bus-8, dpm-1, dpm-3, dpy-19, pigb-1, pigv-1, R12E2.13
